Organism: Danio rerio
Source: ZFIN single-gene phenotypes, by affected structure or process
Aspect: biological process

Genes whose perturbation gives this phenotype (3):
- carm1 (coactivator associated arginine methyltransferase 1): (process quality) WT + MO1-carm1 ZDB-PUB-141114-3
- dicer1 (dicer 1, ribonuclease III): (arrested) dicer1<hu715/hu715> (TL) ZDB-PUB-060503-2; (arrested) dicer1<hu894/hu894> ZDB-PUB-060503-2; (arrested) dicer1<hu896/hu896> ZDB-PUB-060503-2
- gh1 (growth hormone 1): (decreased rate) gh1<wp22e1/wp22e1>; b1212Tg ZDB-PUB-210606-3

Further genes annotated to more specific terms (1):
- tdgf1 (teratocarcinoma-derived growth factor 1)

Phenotype: larval development
The process whose specific outcome is the progression of the larva over time, from its formation to the mature structure. The larva is the early, immature form of an that at birth or hatching is fundamentally unlike its parent and must metamorphose before assuming the adult characters.
Identifier: GO:0002164
Parent terms: is a multicellular organism development; is a post-embryonic development; is a animal gross anatomical part developmental process
Child terms with annotated genes: larval heart development (1)
